Organism: Drosophila melanogaster
Source: FlyEnrichr library GO Biological Process GeneRIF Predicted zscore
Set type: genes predicted for the term from their co-expression with genes already linked to it

Genes (69):
- Ada3 (transcriptional Adaptor 3)
- alpha-Cat (alpha Catenin)
- aph-1 (anterior pharynx defective 1)
- asun (asunder)
- Atg5 (Autophagy-related 5)
- atms (antimeros)
- aurB (aurora B)
- boca (boca)
- Bub3 (Bub3)
- Caf1-55 (Chromatin assembly factor 1, p55 subunit)
- Cdk1 (Cyclin-dependent kinase 1)
- Ced-12 (Ced-12)
- CSN1b (COP9 signalosome subunit 1b)
- CSN3 (COP9 signalosome subunit 3)
- CSN6 (COP9 signalosome subunit 6)
- CSN8 (COP9 signalosome subunit 8)
- CycC (Cyclin C)
- Dlip3 (Dorsal interacting protein 3)
- dUTPase (Deoxyuridine triphosphatase)
- e(r) (enhancer of rudimentary)
- egg (eggless)
- FLASH (FLICE-associated huge protein)
- FRG1 (FSHD region gene 1)
- gammaTub23C (gamma-Tubulin at 23C)
- Gas41 (Gas41)
- Grip75 (Grip75)
- HDAC3 (Histone deacetylase 3)
- Hel25E (Helicase at 25E)
- His2Av (Histone H2A variant)
- holn1 (hole-in-one)
- HP1c (Heterochromatin Protein 1c)
- HP4 (Heterochromatin protein 4)
- Hpf1 (Histone PARylation factor 1)
- hpo (hippo)
- icln (icln)
- ix (intersex)
- Kdm4A (Lysine demethylase 4A)
- kuk (kugelkern)
- M1BP (Motif 1 Binding Protein)
- MRG15 (MORF-related gene 15)
- mts (microtubule star)
- mTTF (mitochondrial transcription termination factor)
- mtTFB2 (mitochondrial transcription factor B2)
- Parp1 (Poly-(ADP-ribose) polymerase 1)
- pch2 (pachytene checkpoint 2)
- pea (peanuts)
- pho (pleiohomeotic)
- pnut (peanut)
- PQBP1 (Poly-glutamine tract binding protein 1)
- Prp19 (Pre-RNA processing factor 19)
- r2d2 (r2d2)
- Sbp2 (SECIS-binding protein 2)
- Sce (Sex combs extra)
- SkpA (SKP1-related A)
- slx1 (nuclease slx1)
- Smn (survival motor neuron)
- Snr1 (Snf5-related 1)
- Spc25 (Spc25)
- STUB1 (STIP1 homology and U-box containing protein 1)
- Su(var)205 (Suppressor of variegation 205)
- thoc5 (thoc5)
- Torsin (torsin)
- U2af50 (U2 small nuclear riboprotein auxiliary factor 50)
- UbcE2M (NEDD8-conjugating enzyme UbcE2M)
- Utx (Utx histone demethylase)
- Wdr82 (WD repeat domain 82)
- wls (wntless)
- YL-1 (YL-1)
- ZIPIC (Zinc-finger protein interacting with CP190)

Gene set: alpha-tubulin acetylation (GO:0071929)
